Organism: Rattus norvegicus
Source: Gene Ontology annotations
Aspect: molecular function
Evidence codes: IBA biological aspect of ancestor; IEA electronic annotation; ISO sequence orthology

Genes annotated directly (3):
- Guca1a: enables, IBA; IEA; ISO
- Guca1b: enables, IBA; IEA; ISO
- Ncs1 (neuronal calcium sensor 1): enables, IBA

GO term: calcium sensitive guanylate cyclase activator activity
Binds to and increases the activity of guanylate cyclase in response to a change in calcium ion concentration.
Identifier: GO:0008048
Parent terms: is a guanylate cyclase activator activity
